Compound: oxytocin
Organism: Homo sapiens
Source: Probes & Drugs

Targets (4):
- AVPR1B (arginine vasopressin receptor 1B): agonist; biochemical pActivity 5.8; cellular pActivity 7.51
- AVPR1A (arginine vasopressin receptor 1A): agonist; biochemical pActivity 6.9; cellular pActivity 8.05
- OXTR (oxytocin receptor): agonist; biochemical pActivity 8.85; cellular pActivity 8.62; drug target
- AVPR2 (arginine vasopressin receptor 2): agonist; biochemical pActivity 6.1; cellular pActivity 7.11
